# ppar signaling pathway

Organism: Homo sapiens
Source: Harmonizome dataset KEGG Pathways
Set type: pathway
Association: protein-pathway associations from curated pathways
Measurement: association by literature curation

The series of molecular signals initiated by binding of a ligand to any of the peroxisome proliferator activated receptors (alpha, beta or gamma) in the nuclear membrane, and ending with the initiation or termination of the transcription of target genes. (Gene Ontology, GO_0035357)

Genes (67):
- ACAA1 (acetyl-CoA acyltransferase 1)
- ACADL (acyl-CoA dehydrogenase long chain)
- ACADM (acyl-CoA dehydrogenase medium chain)
- ACOX1 (acyl-CoA oxidase 1)
- ACOX2 (acyl-CoA oxidase 2)
- ACOX3 (acyl-CoA oxidase 3, pristanoyl)
- ACSL1 (acyl-CoA synthetase long chain family member 1)
- ACSL3 (acyl-CoA synthetase long chain family member 3)
- ACSL4 (acyl-CoA synthetase long chain family member 4)
- ACSL5 (acyl-CoA synthetase long chain family member 5)
- ACSL6 (acyl-CoA synthetase long chain family member 6)
- ADIPOQ (adiponectin, C1Q and collagen domain containing)
- ANGPTL4 (angiopoietin like 4)
- APOA1 (apolipoprotein A1)
- APOA2 (apolipoprotein A2)
- APOA5 (apolipoprotein A5)
- APOC3 (apolipoprotein C3)
- AQP7 (aquaporin 7)
- CD36 (CD36 molecule (CD36 blood group))
- CPT1A (carnitine palmitoyltransferase 1A)
- CPT1B (carnitine palmitoyltransferase 1B)
- CPT1C (carnitine palmitoyltransferase 1C)
- CPT2 (carnitine palmitoyltransferase 2)
- CYP27A1 (cytochrome P450 family 27 subfamily A member 1)
- CYP4A11 (cytochrome P450 family 4 subfamily A member 11)
- CYP4A22 (cytochrome P450 family 4 subfamily A member 22)
- CYP7A1 (cytochrome P450 family 7 subfamily A member 1)
- CYP8B1 (cytochrome P450 family 8 subfamily B member 1)
- DBI (diazepam binding inhibitor, acyl-CoA binding protein)
- EHHADH (enoyl-CoA hydratase and 3-hydroxyacyl CoA dehydrogenase)
- FABP1 (fatty acid binding protein 1)
- FABP2 (fatty acid binding protein 2)
- FABP3 (fatty acid binding protein 3)
- FABP4 (fatty acid binding protein 4)
- FABP5 (fatty acid binding protein 5)
- FABP6 (fatty acid binding protein 6)
- FABP7 (fatty acid binding protein 7)
- FADS2 (fatty acid desaturase 2)
- GK (glycerol kinase)
- GK2 (glycerol kinase 2)
- HMGCS2 (3-hydroxy-3-methylglutaryl-CoA synthase 2)
- ILK (integrin linked kinase)
- LPL (lipoprotein lipase)
- ME1 (malic enzyme 1)
- MMP1 (matrix metallopeptidase 1)
- NR1H3 (nuclear receptor subfamily 1 group H member 3)
- OLR1 (oxidized low density lipoprotein receptor 1)
- PCK1 (phosphoenolpyruvate carboxykinase 1)
- PCK2 (phosphoenolpyruvate carboxykinase 2, mitochondrial)
- PDPK1 (3-phosphoinositide dependent protein kinase 1)
- PLTP (phospholipid transfer protein)
- PPARA (peroxisome proliferator activated receptor alpha)
- PPARD (peroxisome proliferator activated receptor delta)
- PPARG (peroxisome proliferator activated receptor gamma)
- RXRA (retinoid X receptor alpha)
- RXRB (retinoid X receptor beta)
- RXRG (retinoid X receptor gamma)
- SCD (stearoyl-CoA desaturase)
- SCP2 (sterol carrier protein 2)
- SLC27A1 (solute carrier family 27 member 1)
- SLC27A2 (solute carrier family 27 member 2)
- SLC27A4 (solute carrier family 27 member 4)
- SLC27A5 (solute carrier family 27 member 5)
- SLC27A6 (solute carrier family 27 member 6)
- SORBS1 (sorbin and SH3 domain containing 1)
- UBC (ubiquitin C)
- UCP1 (uncoupling protein 1)

Link: http://www.genome.jp/kegg/pathway/hsa/hsa03320.html
